# mir-449

Organism: Rattus norvegicus
Source: miEAA, miRBase Family precursor

microRNAs (2):
rno-mir-449a, rno-mir-449c
